Organism: Mus musculus
Source: Enrichr library ESCAPE
Set type: gene sets from embryonic stem cell studies: binding targets, perturbation responses, interactions and screen hits
Resource: http://www.maayanlab.net/ESCAPE/

Genes (173):
Mcrs1, Igfbp6, Serpinb2, Tbc1d10a, Rras, Kirrel2, Camp, Gspt1, Klk5, Anxa4, Eif2b3, Mboat1, Kdm4b, Bdp1, C22ORF16, Sbspon, Zscan10, Psmd2, Taf7, MGC10471, Ibsp, LOC374654, Capn2, FLJ20898, Edf1,
Nup107, Sox14, Pitx1, Pdzd11, Crebl2, Nxf1, Ulk2, MGC39827, Cyba, Suv39h2, Hivep3, Atoh8, Enpp7, Mvp, E4f1, DEFB126, Hnrnpu, Helz, FTL, Mmp24, Trpa1, Inca1, Syncrip, Sf3a3, Cpsf3,
ZNF136, H1f10, Zfp36, Tafa1, FLJ90652, Zfp64, KIAA0274, Mbtd1, Mocs1, Taf2, Etf1, Sfxn3, Plpp6, DKFZP564B147, Rhoa, Eif2b1, LOC56901, Cdc42, Angpt4, Kir3dl1, Nrsn1, Lif, MGC32871, Cdk12, Tpm1,
Glrb, Hes6, Pxn, Vwf, Rasef, Nrros, Med24, Tpd52l1, Son, Polh, Mmp15, Xrcc1, Plppr2, Pcf11, Hcfc1, Neurod2, Lars1, FLJ46536, Sf3a1, Mall, Eif2b4, Pstpip2, Pou5f1, Gusb, Ppp2r3a,
Cops2, PRO2730, Eif2b2, Tcl1, ZNF43, Crlf1, Bcl6b, KIAA1076, Zic4, ZNF138, FLJ23447, Npepl1, Phb1, LOC390790, Gps1, Prdm14, Ep300, Traip, Nudt8, Phb2, Prdm9, FLJ25439, Ddit3, Bicra, Nfrkb,
Hemk1, ZNF35, Med19, Med14, Ankrd1, FLJ25952, Lce1e, Spi1, Cggbp1, Nanog, Col11a1, Rbm17, Aplp2, Ada, Mr1, Luc7l3, Ahctf1, Adamts1, ABP1, Foxj3, DKFZP564K142, Abtb1, FLJ38508, Samd7, ZNF434,
Map2k7, Tpr, Fubp1, Eif2s2, Gja8, Ncbp1, Soat2, TMEM14B, LOC124245, Ftsj1, FLJ32954, MGC21874, Yy1, Cdx2, Odf2, Agps, Prop1, Sfpq, Med12, Med13l, LOC400221, Cops4, Srsf3

Gene set: RNAiScreen 20953172
Study: PMID:20953172
